# WICH complex

Organism: Sus scrofa
Source: Gene Ontology annotations
Aspect: cellular component
Evidence codes: IBA biological aspect of ancestor; IEA electronic annotation

An ISWI complex that contains an ATPase subunit of the ISWI family (specifically SNF2H in mammals, which contain two ISWI homologs) and WSTF (Williams Syndrome Transcription Factor). WICH plays roles in regulation of RNAP I and III transcription and in DNA replication and repair.

Genes annotated directly (2):
- BAZ1B (bromodomain adjacent to zinc finger domain 1B): part of, IEA; IBA
- SMARCA5 (SWI/SNF related, matrix associated, actin dependent regulator of chromatin, subfamily a, member 5): part of, IEA

Identifier: GO:0090535
Parent terms: is a ISWI-type complex
